# EPN2

Organism: Homo sapiens
Source: miEAA, NPInter mature

microRNAs (68):
hsa-miR-129-2-3p, hsa-miR-130a-3p, hsa-miR-140-3p, hsa-miR-200b-5p, hsa-miR-1207-3p, hsa-miR-545-3p, hsa-miR-142-3p, hsa-miR-559, hsa-miR-129-5p, hsa-miR-454-3p, hsa-miR-3120-3p, hsa-miR-125b-2-3p, hsa-miR-196b-3p, hsa-miR-101-3p, hsa-miR-378c, hsa-miR-132-3p, hsa-miR-1197, hsa-miR-125a-3p, hsa-miR-491-3p, hsa-miR-3199, hsa-miR-421, hsa-miR-301a-3p, hsa-miR-34a-3p, hsa-miR-330-3p, hsa-miR-3145-3p,
hsa-miR-301b-3p, hsa-miR-340-3p, hsa-miR-188-3p, hsa-miR-449a, hsa-miR-548i, hsa-miR-130b-3p, hsa-miR-320d, hsa-miR-378a-3p, hsa-miR-429, hsa-miR-4251, hsa-miR-548a-5p, hsa-miR-326, hsa-miR-449b-3p, hsa-miR-505-3p, hsa-miR-125b-5p, hsa-miR-617, hsa-miR-1224-3p, hsa-miR-765, hsa-miR-944, hsa-miR-1182, hsa-miR-320b, hsa-miR-582-3p, hsa-miR-615-3p, hsa-miR-144-3p, hsa-miR-212-3p,
hsa-miR-138-2-3p, hsa-miR-422a, hsa-miR-1284, hsa-miR-27b-3p, hsa-miR-378b, hsa-miR-320c, hsa-miR-802, hsa-miR-6866-3p, hsa-miR-4319, hsa-miR-656-3p, hsa-miR-3666, hsa-miR-27a-3p, hsa-miR-4295, hsa-miR-139-3p, hsa-miR-4314, hsa-miR-34c-5p, hsa-miR-4429, hsa-miR-200c-3p
